microRNA set: all-trans-retinol 13,14-reductase activity (GO:0051786)
Species: Homo sapiens
Database: miEAA, GO Annotations indirect mature

microRNAs (55):
hsa-miR-761 hsa-miR-585-3p hsa-miR-3619-5p hsa-miR-4484 hsa-miR-155-5p hsa-miR-1976 hsa-miR-660-3p hsa-miR-370-3p hsa-miR-4755-3p hsa-miR-551b-5p hsa-miR-3620-3p hsa-miR-6875-3p hsa-miR-383-3p hsa-miR-30a-5p hsa-miR-6768-3p hsa-miR-6893-3p hsa-miR-1323 hsa-miR-1470 hsa-miR-4469 hsa-miR-4753-5p hsa-miR-214-3p hsa-miR-1236-5p hsa-miR-1268a hsa-miR-6776-3p hsa-miR-4673
hsa-miR-142-5p hsa-miR-6165 hsa-miR-6879-3p hsa-miR-4667-3p hsa-miR-4685-3p hsa-miR-3065-3p hsa-miR-340-5p hsa-miR-665 hsa-miR-4267 hsa-miR-4282 hsa-miR-6124 hsa-miR-4514 hsa-miR-548o-3p hsa-miR-103a-2-5p hsa-miR-759 hsa-miR-5590-3p hsa-miR-4287 hsa-miR-7113-3p hsa-miR-6867-3p hsa-miR-4803 hsa-miR-3174 hsa-miR-6865-3p hsa-miR-873-5p hsa-miR-5586-3p hsa-miR-224-5p
hsa-miR-4645-5p hsa-miR-1268b hsa-miR-4765 hsa-miR-4692 hsa-miR-4778-3p
